PMC2705386-1755-8794-2-24.nxml--SP1 SP1
Homo sapiens, Enrichr library Rummagene transcription factors

Study: PMC2705386
Set type: gene sets mined from supplementary tables of open-access papers
Resource: https://rummagene.com/

Genes (37):
- ADH1A (alcohol dehydrogenase 1A (class I), alpha polypeptide)
- ADH1B (alcohol dehydrogenase 1B (class I), beta polypeptide)
- ADH1C (alcohol dehydrogenase 1C (class I), gamma polypeptide)
- ALDH1A1 (aldehyde dehydrogenase 1 family member A1)
- ALDH1A2 (aldehyde dehydrogenase 1 family member A2)
- ALDH1A3 (aldehyde dehydrogenase 1 family member A3)
- ALDH3A2 (aldehyde dehydrogenase 3 family member A2)
- ALPL (alkaline phosphatase, biomineralization associated)
- ANGPT2 (angiopoietin 2)
- ASS1 (argininosuccinate synthase 1)
- ATM (ATM serine/threonine kinase)
- BCKDHB (branched chain keto acid dehydrogenase E1 subunit beta)
- CD14 (CD14 molecule)
- CEBPD (CCAAT enhancer binding protein delta)
- CES1 (carboxylesterase 1)
- CES1P1 (carboxylesterase 1 pseudogene 1)
- CHI3L1 (chitinase 3 like 1)
- CXCL1 (C-X-C motif chemokine ligand 1)
- CXCL2 (C-X-C motif chemokine ligand 2)
- CXCL3 (C-X-C motif chemokine ligand 3)
- CYP27B1 (cytochrome P450 family 27 subfamily B member 1)
- CYP3A43 (cytochrome P450 family 3 subfamily A member 43)
- CYP3A5 (cytochrome P450 family 3 subfamily A member 5)
- FBLN1 (fibulin 1)
- FBLN2 (fibulin 2)
- FOS (Fos proto-oncogene, AP-1 transcription factor subunit)
- GYPA (glycophorin A (MNS blood group))
- GYPB (glycophorin B (MNS blood group))
- GYPE (glycophorin E (MNS blood group))
- HNF4A (hepatocyte nuclear factor 4 alpha)
- MAPK13 (mitogen-activated protein kinase 13)
- NFATC1 (nuclear factor of activated T cells 1)
- PGR (progesterone receptor)
- PRL (prolactin)
- SAT1 (spermidine/spermine N1-acetyltransferase 1)
- SPN (sialophorin)
- WT1 (WT1 transcription factor)
